# VOPP1

Organism: Homo sapiens
Source: miEAA, miRTarBase mature

microRNAs (28):
- hsa-miR-1343-3p
- hsa-miR-143-3p
- hsa-miR-15a-5p
- hsa-miR-15b-5p
- hsa-miR-16-5p
- hsa-miR-195-5p
- hsa-miR-218-5p
- hsa-miR-320a-3p
- hsa-miR-320b
- hsa-miR-324-3p
- hsa-miR-374b-3p
- hsa-miR-424-5p
- hsa-miR-431-5p
- hsa-miR-4524a-5p
- hsa-miR-4524b-5p
- hsa-miR-4690-3p
- hsa-miR-4708-5p
- hsa-miR-4770
- hsa-miR-497-5p
- hsa-miR-503-5p
- hsa-miR-5581-3p
- hsa-miR-5685
- hsa-miR-6088
- hsa-miR-646
- hsa-miR-6783-3p
- hsa-miR-6838-5p
- hsa-miR-877-3p
- hsa-miR-938
